Gene set: buried
Species: Homo sapiens
Database: Harmonizome dataset GeneRIF Biological Term Annotations
Set type: biological term
Association: gene-biological term associations from literature-supported statements describing functions of genes
Measurement: association by literature curation

Genes (28):
- ACHE (acetylcholinesterase (Yt blood group))
- ACTN4 (actinin alpha 4)
- ADARB1 (adenosine deaminase RNA specific B1)
- AGT (angiotensinogen)
- ANKS1B (ankyrin repeat and sterile alpha motif domain containing 1B)
- COL10A1 (collagen type X alpha 1 chain)
- CYB5B (cytochrome b5 type B)
- F11 (coagulation factor XI)
- F9 (coagulation factor IX)
- FGF1 (fibroblast growth factor 1)
- GBP1 (guanylate binding protein 1)
- GLRX5 (glutaredoxin 5)
- GSN (gelsolin)
- IL1R1 (interleukin 1 receptor type 1)
- INSIG1 (insulin induced gene 1)
- MAPK8 (mitogen-activated protein kinase 8)
- MGLL (monoglyceride lipase)
- NDC80 (NDC80 kinetochore complex component)
- NPC1 (NPC intracellular cholesterol transporter 1)
- NUF2 (NUF2 component of NDC80 kinetochore complex)
- PPARD (peroxisome proliferator activated receptor delta)
- PRIM2 (DNA primase subunit 2)
- SCN4B (sodium voltage-gated channel beta subunit 4)
- SLC4A4 (solute carrier family 4 member 4)
- TACR2 (tachykinin receptor 2)
- TIAL1 (TIA1 cytotoxic granule associated RNA binding protein like 1)
- TTN (titin)
- VHL (von Hippel-Lindau tumor suppressor)
